# THAP10 (THAP domain containing 10)

Organism: Homo sapiens
Source: ChEA3 tissue library, innate immunity
Content: genes co-expressed with the factor in samples of this tissue

Co-expressed genes (300):
H1-0, TMEM171, NSUN7, NPTN, CCL8, LGALS3BP, RBP4, STX12, STOM, OSTM1, FBXO10, SLC35B3, VPS26A, PCOLCE2, ARSD, ACP2, CFAP161, AKR1B1, C3AR1, FMNL2, SNX10, UBL4B, GPR107, EPB41L3, EXT2,
SLC39A8, LAPTM4A, TTC23, SLC30A1, SDCBP, TM9SF4, CTSL, TBC1D9, AOC3, BBS12, LAMP2, SESN2, ACO1, SEPTIN10, CLDN7, WBP1L, MMP14, CYB5R3, SERPING1, ADIPOR2, RRM2B, TMEM50A, CORO6, IGIP, CD81,
CCDC87, VIPAS39, PCK2, NBR1, BHLHE41, TMEM165, CCM2L, TRPC4AP, ENPP4, TFE3, TUFT1, RAB13, ADGRE1, RAB10, MTMR3, CD163, TOM1L1, ANOS1, ARG2, DISP1, OLFML2B, PLD1, HSD17B1P1, IFNAR1, AKR1C3,
CASKIN2, ARFIP1, CES1, SAA2-SAA4, PEX12, ADAMDEC1, RMND1, ITGAV, CNNM4, PTTG1IP, SPPL2A, HEXIM1, PDCD6IP, LEPROT, APH1B, MXD1, MLPH, LIMK2, ELOVL3, ZFAND3, ALDH3A2, HNMT, SLC31A2, PLEKHG3, AOC2,
NCOA4, BTC, FTH1, AC240274.1, TBC1D16, GRINA, PTPN12, UBQLN2, NKAPL, TOB2P1, ATP2C1, DCPH1, NUCB1, C3, CDC25B, C1S, SMPDL3A, RP11-444J21.2, PRCD, PROCR, CERT1, SLC39A1, PRDM4, RANP4, FGD5,
ZNF319, SLC71A2, PGD, AKR1C2, PDPN, SAA4, RAP1B, ALDH9A1, SFTPC, UGP2, PAPSS1, RP11-686D22.3, CD300E, SLC24A3, PM20D1, PPP1R21, EXOC1, ERMAP, PIERCE2, TLR2, PCNX1, HECA, LRP10, ARF4, GNA12,
MANEAL, ARL2BP, SGPP1, TNFAIP6, SLAIN2, H2AC6, SEMA4B, WIPI1, STEAP3, GPD2, QTMAN, ARL6, SIRPA, CHMP5, CTAGE4, SAA1, RP11-611L7.2, MINDY3, KIF13A, NCF1, PNKD, PRKAA1, DAPK1, LPAR1, CCPG1,
HELT, GUCY2C, TRIM6, MS4A7, STAU1, RMDN3, ABHD4, BTN1A1, ARHGEF10L, SH3PXD2B, SLC7A7, CCDC121, OR1L8, PCDHGB5, YIPF5, ATP6V1C1, CD82, LFNG, XXBAC-BPG116M5.17, SEC22B, RNF185, KL, MT2A, HCK, TOM1L2,
BTN2A1, VPS37A, CCNYL1, USB1, SEMA4A, CMKLR1, C2, MFSD1, RTL8B, GALNT2, RAB5C, TMEM184B, NR1H3, UBQLNL, MT1M, TMBIM1, AZI2, TRIM47, MT1F, RRAGA, ERLEC1, ACOT6, NUPR1, LRRC63, LILRB1,
FAM8A1, HES2, FGF20, IP6K1, C1QB, ARHGEF34P, CFAP184, CTAGE8, RNF13, ANPEP, RNF135, MINPP1, TOR1AIP1, LTBP2, CTDSP2, UBQLN1, MME, MS4A14, SLC35A5, LIG4, MT1H, MSH4, TCEAL8, LLNLF-176F2.1, CKAP4,
SLC68A1, PLPP6, PLXND1, MADD, C5AR1, ATXN7L3, OSGIN2, CERS2, NFE2L1, HOXB6, CRIM1, SLC9A6, CDC50A, BTBD8, DHDH, MT1E, CCDC93, NCK1, CTBS, MAFB, UNC13B, KIR2DL4, CCL7, ISM2, ZSCAN26,
ADTRP, BCAP29, MT1G, LYSMD3, CLDN23, SIRT4, PKD2, PPP1R3D, PPFIA1, ANXA4, MGST1, HPSE, SCCPDH, SEPTIN7P3, CHM, ADH5P4, OR2B6, GLYR1, VPS39, EPAS1, ZKSCAN8P1, RP11-153M7.1, PTPRM, GRB2, ARHGAP6
